Organism: Mus musculus
Source: MSigDB 2026.2.Mm, Mammalian Phenotype Ontology

Members (20):
- Map3k4 (mitogen-activated protein kinase kinase kinase 4)
- Zfpm2 (zinc finger protein, multitype 2)
- Nr0b1 (nuclear receptor subfamily 0, group B, member 1)
- Arb2a (ARB2 cotranscriptional regulator A)
- Cyp11a1 (cytochrome P450, family 11, subfamily a, polypeptide 1)
- Lhx9 (LIM homeobox protein 9)
- Wnt4 (WNT family member 4)
- Wt1 (WT1 transcription factor)
- Fgf9 (fibroblast growth factor 9)
- Gata4 (GATA binding protein 4)
- Tcf21 (transcription factor 21)
- Nedd4 (neural precursor cell expressed, developmentally down-regulated 4)
- Fgfr2 (fibroblast growth factor receptor 2)
- Amh (anti-Mullerian hormone)
- Gadd45g (growth arrest and DNA-damage-inducible 45 gamma)
- Amhr2 (anti-Mullerian hormone type 2 receptor)
- Nr5a1 (nuclear receptor subfamily 5, group A, member 1)
- Cbx2 (chromobox 2)
- Sry (sex determining region of Chr Y)
- Ar (androgen receptor)

Gene list: MP_SEX_REVERSAL
development of the reproductive system is inconsistent with the chromosomal sex
Exact source: MP:0005652
